Organism: Schizosaccharomyces pombe
Source: PomBase single-locus phenotype annotations

Genes whose perturbation gives this phenotype (1):
- gcn5 (SAGA complex histone acetyltransferase catalytic subunit Gcn5): gcn5delta (deletion, Chromatin immunoprecipitation experiment) PMID:19056896

Phenotype: decreased histone H3-K9 acetylation at promoter during vegetative growth
A cellular process phenotype observed in the vegetative growth phase of the life cycle in which the acetylation of lysine at position 9 of histone H3 at one or more promoter regions occurs to a lower extent than normal.
Identifier: FYPO:0008322
Parent terms: is a decreased histone H3-K9 acetylation during vegetative growth
